microRNA set: SASH1
Species: Homo sapiens
Database: miEAA, miRTarBase mature

microRNAs (37):
- hsa-miR-3944-5p
- hsa-miR-92a-3p
- hsa-miR-4700-3p
- hsa-miR-1343-3p
- hsa-miR-548q
- hsa-miR-7152-5p
- hsa-miR-21-5p
- hsa-miR-3133
- hsa-miR-3074-5p
- hsa-miR-92b-3p
- hsa-miR-7156-3p
- hsa-miR-6783-3p
- hsa-miR-6849-3p
- hsa-miR-6776-5p
- hsa-miR-4325
- hsa-miR-7703
- hsa-miR-8083
- hsa-miR-508-5p
- hsa-miR-32-5p
- hsa-miR-6736-5p
- hsa-miR-1262
- hsa-miR-6742-3p
- hsa-miR-4701-3p
- hsa-miR-6720-5p
- hsa-miR-4504
- hsa-miR-93-5p
- hsa-miR-367-3p
- hsa-miR-25-3p
- hsa-miR-661
- hsa-miR-181a-5p
- hsa-miR-4744
- hsa-miR-4773
- hsa-miR-6512-3p
- hsa-miR-335-5p
- hsa-miR-766-3p
- hsa-miR-186-5p
- hsa-miR-363-3p
